# regulation of mitochondrial ATP synthesis coupled proton transport

Organism: Sus scrofa
Source: Gene Ontology annotations
Aspect: biological process
Evidence codes: IBA biological aspect of ancestor; IEA electronic annotation

Any process that modulates the frequency, rate or extent of mitochondrial ATP synthesis coupled proton transport.

Genes annotated directly (3):
- ANTKMT (adenine nucleotide translocase lysine methyltransferase): involved in, IBA
- ATPSCKMT (ATP synthase c subunit lysine N-methyltransferase): involved in, IBA; IEA
- DNAJC30 (DnaJ heat shock protein family (Hsp40) member C30): involved in, IEA

Further genes annotated to more specific terms (1):
ATP5IF1

Identifier: GO:1905706
Parent terms: is a regulation of ATP biosynthetic process
Regulates: regulates proton motive force-driven mitochondrial ATP synthesis
Child terms with annotated genes: negative regulation of mitochondrial ATP synthesis coupled proton transport (1)
